# positive regulation of T-helper 1 cell differentiation

Organism: Bos taurus
Source: Gene Ontology annotations
Aspect: biological process
Evidence codes: IEA electronic annotation; ISS sequence or structural similarity

Any process that activates or increases the frequency, rate or extent of T-helper 1 cell differentiation.

Genes annotated directly (2):
- SOCS5 (suppressor of cytokine signaling 5): involved in, IEA
- ANXA1 (annexin A1): involved in, IEA; ISS

Identifier: GO:0045627
Synonyms: up regulation of T-helper 1 cell differentiation; up-regulation of T-helper 1 cell differentiation; upregulation of T-helper 1 cell differentiation
Parent terms: is a positive regulation of immune effector process; is a positive regulation of T-helper cell differentiation; is a regulation of T-helper 1 cell differentiation
Regulates: positively regulates T-helper 1 cell differentiation
